Compound: Succimer
Species: Homo sapiens
Database: DSigDB
Evidence: ChEMBL activity

Targets (1):
- KDM4A (lysine demethylase 4A): Potency 50118.7 nM
